# protein homooligomerization

Organism: Schizosaccharomyces pombe
Source: Gene Ontology annotations
Aspect: biological process
Evidence codes: IPI physical interaction

The process of creating protein oligomers, compounds composed of a small number, usually between three and ten, of identical component monomers. Oligomers may be formed by the polymerization of a number of monomers or the depolymerization of a large protein polymer.

Genes annotated directly (2):
- dmc1 (RecA family recombinase DMC1): involved in, IPI with dmc1 PMID:15899844
- rad51 (RecA family recombinase RAD51): involved in, IPI with rad51 PMID:15899844

Identifier: GO:0051260
Synonyms: protein homooligomer assembly; protein homooligomer biosynthesis; protein homooligomer biosynthetic process; protein homooligomer formation
Parent terms: is a protein complex oligomerization
